TUBBP5 (Homo sapiens): relations recorded in curated interaction databases

TUBBP5 interacts with DDX39A (BioGRID) [PMID 32393512]; EEF1AKMT3 (BioGRID) [PMID 23349634].